Organism: Homo sapiens
Source: DisGeNET, curated associations
Class: Disease or Syndrome

Associated genes (8):
- IL4 (interleukin 4): score 0.56; CTD; 1 papers
- RSPH4A (radial spoke head component 4A): score 0.40; GENOMICS_ENGLAND; 1 papers
- HNMT (histamine N-methyltransferase): score 0.31; CTD; 1 papers
- HRH1 (histamine receptor H1): score 0.31; CTD; 1 papers
- TBXA2R (thromboxane A2 receptor): score 0.31; CTD; 1 papers
- CFTR (CF transmembrane conductance regulator): score 0.30; CTD; 1 papers
- NPY (neuropeptide Y): score 0.30; CTD; 1 papers
- VIP (vasoactive intestinal peptide): score 0.30; CTD; 2 papers

Disease: Rhinitis
UMLS: C0035455
